Macrophage, Central nervous system
Mus musculus, CellMarker 2.0

Cell Ontology: CL:0000235
Papers: Differential transcriptional profiles identify microglial- and macrophage-specific gene markers expressed during virus-induced neuroinflammation. Journal of neuroinflammation 2019 (PMID 31325960) | A spatial and cellular distribution of rabies virus infection in the mouse brain revealed by fMOST and single-cell RNA sequencing. Clinical and translational medicine 2022 (PMID 35051311)
Tissue: Central nervous system
Condition: normal

Marker genes (4):
- Itgam (integrin alpha M): experiment (PMID 31325960)
- Lyz2 (lysozyme 2): experiment (PMID 35051311)
- Ms4a7 (membrane-spanning 4-domains, subfamily A, member 7): experiment (PMID 35051311)
- Ptprc (protein tyrosine phosphatase receptor type C): experiment (PMID 31325960)
